# MP:0013600 testis degeneration

Organism: Mus musculus
Source: Enrichr library MGI Mammalian Phenotype 2017
Set type: genes associated with a phenotype

Genes (12):
Smyd4, Nsun2, Hip1, THUMPD3-AS1, Trim37, Ip6k1, Sms, Ubb, Dhcr24, Socs7, Ubr2, Usp42
